Organism: Homo sapiens
Source: Enrichr library Rummagene signatures
Set type: gene sets mined from supplementary tables of open-access papers
Resource: https://rummagene.com/

Labelled up (56):
- SHISA5 (shisa family member 5)
- TLE6 (TLE family member 6, subcortical maternal complex member)
- PPIC (peptidylprolyl isomerase C)
- INPP1 (inositol polyphosphate-1-phosphatase)
- INSYN1 (inhibitory synaptic factor 1)
- OLR1 (oxidized low density lipoprotein receptor 1)
- IDUA (alpha-L-iduronidase)
- CYP26A1 (cytochrome P450 family 26 subfamily A member 1)
- CLDN1 (claudin 1)
- GATM (glycine amidinotransferase)
- PFKFB3 (6-phosphofructo-2-kinase/fructose-2,6-biphosphatase 3)
- CEBPD (CCAAT enhancer binding protein delta)
- CASP4 (caspase 4)
- UBQLN2 (ubiquilin 2)
- NECTIN4 (nectin cell adhesion molecule 4)
- MNDA (myeloid cell nuclear differentiation antigen)
- RNF149 (ring finger protein 149)
- ZFYVE26 (zinc finger FYVE-type containing 26)
- PATL1 (PAT1 homolog 1, processing body mRNA decay factor)
- GNE (glucosamine (UDP-N-acetyl)-2-epimerase/N-acetylmannosamine kinase)
- UBE2H (ubiquitin conjugating enzyme E2 H)
- TMOD1 (tropomodulin 1)
- SYBU (syntabulin)
- GABARAPL3 (GABA type A receptor associated protein like 3 (pseudogene))
- NUB1 (negative regulator of ubiquitin like proteins 1)
- CASP1 (caspase 1)
- C3 (complement C3)
- A4GALT (alpha 1,4-galactosyltransferase (P1PK blood group))
- XAF1 (XIAP associated factor 1)
- TMC4 (transmembrane channel like 4)
- ANKFY1 (ankyrin repeat and FYVE domain containing 1)
- RHPN2P1 (rhophilin Rho GTPase binding protein 2 pseudogene 1)
- ACKR3 (atypical chemokine receptor 3)
- SCNN1A (sodium channel epithelial 1 subunit alpha)
- NCK2 (NCK adaptor protein 2)
- CASP5 (caspase 5)
- TRIM31 (tripartite motif containing 31)
- CGN (cingulin)
- AKR1B1 (aldo-keto reductase family 1 member B)
- TSPAN31 (tetraspanin 31)
- RHPN2 (rhophilin Rho GTPase binding protein 2)
- EPCAM (epithelial cell adhesion molecule)
- PSMB9 (proteasome 20S subunit beta 9)
- PTPN20 (protein tyrosine phosphatase non-receptor type 20)
- TAP1 (transporter 1, ATP binding cassette subfamily B member)
- CXCL10 (C-X-C motif chemokine ligand 10)
- PYHIN1 (pyrin and HIN domain family member 1)
- PPM1H (protein phosphatase, Mg2+/Mn2+ dependent 1H)
- GABARAPL1 (GABA type A receptor associated protein like 1)
- MUC16 (mucin 16, cell surface associated)
- H2BC13 (H2B clustered histone 13)
- CHMP1B (charged multivesicular body protein 1B)
- ATP6V1G1 (ATPase H+ transporting V1 subunit G1)
- ADGRF1 (adhesion G protein-coupled receptor F1)
- OTUD1 (OTU deubiquitinase 1)
- TINCR (TINCR ubiquitin domain containing)

Gene set: PMC3806867-pone.0077232.s004.xlsx-VENNTURE Gene List UP-4
Study: PMC3806867
